microRNA set: TRAM2
Species: Homo sapiens
Database: miEAA, NPInter mature

microRNAs (7):
- hsa-miR-32-3p
- hsa-miR-25-3p
- hsa-miR-367-3p
- hsa-miR-92a-1-5p
- hsa-miR-137-3p
- hsa-miR-363-3p
- hsa-miR-92b-3p
